# PD231851

Organism: Homo sapiens
Source: Probes & Drugs

Targets (6):
- KDM4E (lysine demethylase 4E): biochemical pActivity 4.55
- MAPT (microtubule associated protein tau): biochemical pActivity 6.15
- NPC1 (NPC intracellular cholesterol transporter 1): biochemical pActivity 6.3
- RAB9A (RAB9A, member RAS oncogene family): biochemical pActivity 6.55
- RORC (RAR related orphan receptor C): biochemical pActivity 5.9
- SMN1 (survival of motor neuron 1, telomeric): biochemical pActivity 6.4
